Organism: Sus scrofa
Source: Gene Ontology annotations
Aspect: cellular component
Evidence codes: IEA electronic annotation

Genes annotated directly (3):
- ATP6V1A (ATPase H+ transporting V1 subunit A): part of, IEA
- SPAAR (small regulatory polypeptide of amino acid response): colocalizes with, IEA
- ATP6V0D1 (ATPase H+ transporting V0 subunit d1): part of, IEA

GO term: lysosomal proton-transporting V-type ATPase complex
A proton-transporting two-sector ATPase complex found in the lysosomal membrane, where it acts as a proton pump to mediate acidification of the lysosomal lumen.
Identifier: GO:0046611
Synonyms: lysosomal hydrogen-translocating V-type ATPase complex
Parent terms: is a vacuolar proton-transporting V-type ATPase complex; part of lysosomal membrane
